torin 2
Homo sapiens, Probes & Drugs

Targets (16):
- ATM (ATM serine/threonine kinase): cellular pActivity 7.55
- ATR (ATR checkpoint kinase): cellular pActivity 7.46
- MKNK2 (MAPK interacting serine/threonine kinase 2): cellular pActivity 6.21
- MLST8 (MTOR associated protein MLST8): cellular pActivity 9.6
- MTOR (mechanistic target of rapamycin kinase): inhibitor; biochemical pActivity 8.55
- PI4KB (phosphatidylinositol 4-kinase beta): inhibitor; biochemical pActivity 7.74
- PIK3C2A (phosphatidylinositol-4-phosphate 3-kinase catalytic subunit type 2 alpha): inhibitor; biochemical pActivity 7.55
- PIK3C2B (phosphatidylinositol-4-phosphate 3-kinase catalytic subunit type 2 beta): inhibitor; biochemical pActivity 7.61
- PIK3C3 (phosphatidylinositol 3-kinase catalytic subunit type 3): inhibitor; biochemical pActivity 8.07
- PIK3CA (phosphatidylinositol-4,5-bisphosphate 3-kinase catalytic subunit alpha): biochemical pActivity 8.33; cellular pActivity 6.7
- PIK3CB (phosphatidylinositol-4,5-bisphosphate 3-kinase catalytic subunit beta): biochemical pActivity 6.58
- PIK3CD (phosphatidylinositol-4,5-bisphosphate 3-kinase catalytic subunit delta): inhibitor; biochemical pActivity 8.25
- PIK3CG (phosphatidylinositol-4,5-bisphosphate 3-kinase catalytic subunit gamma): biochemical pActivity 8.25
- PIK3R1 (phosphoinositide-3-kinase regulatory subunit 1): biochemical pActivity 7.76
- PRKDC (protein kinase, DNA-activated, catalytic subunit): inhibitor; biochemical pActivity 9.3; cellular pActivity 6.93
- RPTOR (regulatory associated protein of MTOR complex 1): cellular pActivity 9.6
